Organism: Macaca mulatta
Source: Gene Ontology annotations
Aspect: biological process
Evidence codes: IEA electronic annotation

Genes annotated directly (1):
- SLC7A5 (solute carrier family 7 member 5): involved in, IEA

GO term: L-tryptophan transmembrane transport
The directed movement of L-tryptophan across a membrane.
Identifier: GO:1904556
Parent terms: is a tryptophan transport; is a L-alpha-amino acid transmembrane transport
